microRNA set: positive regulation of odontogenesis of dentin-containing tooth (GO:0042488)
Species: Mus musculus
Database: miEAA, GO Annotations indirect mature

microRNAs (15):
- mmu-miR-3108-5p
- mmu-miR-3102-5p
- mmu-miR-1968-5p
- mmu-miR-466i-5p
- mmu-miR-30c-5p
- mmu-miR-30e-5p
- mmu-miR-30d-5p
- mmu-miR-466d-5p
- mmu-miR-384-5p
- mmu-miR-466l-5p
- mmu-miR-466k
- mmu-miR-30a-5p
- mmu-miR-30b-5p
- mmu-miR-504-5p
- mmu-miR-129-5p
